Organism: Sus scrofa
Source: Gene Ontology annotations
Aspect: cellular component
Evidence codes: IBA biological aspect of ancestor; IEA electronic annotation

Genes annotated directly (1):
- ARC (activity regulated cytoskeleton associated protein): is active in, IBA; IEA

GO term: virus-like capsid
A protein coat that surrounds nucleic acid to form a structure similar to a virus capsid. Virus-like capsids are non-infectious and are encoded by endogenous (non-viral) genes. Fly and tetrapod Arc (ancestrally-related to retrotransposon Gag) are examples of proteins that can self-assemble into capsid-like structures which encapsulate Arc mRNA and mediate the intercellular transmission of RNA.
Identifier: GO:0170047
Parent terms: is a cellular anatomical structure
